microRNA set: GO0010468 regulation of gene expression
Species: Mus musculus
Database: miEAA, miRWalk GO mature

microRNAs (67):
- mmu-miR-106b-5p
- mmu-miR-449a-5p
- mmu-miR-190a-5p
- mmu-miR-34a-5p
- mmu-miR-34c-5p
- mmu-mir-132
- mmu-miR-214-3p
- mmu-miR-29a-3p
- mmu-miR-709
- mmu-miR-451a
- mmu-miR-155-5p
- mmu-miR-31-5p
- mmu-miR-1a-3p
- mmu-miR-30e-5p
- mmu-miR-296-5p
- mmu-miR-326-3p
- mmu-miR-181a-5p
- mmu-miR-324-3p
- mmu-miR-200b-3p
- mmu-miR-195a-5p
- mmu-miR-541-5p
- mmu-miR-375-3p
- mmu-mir-137
- mmu-miR-29b-3p
- mmu-miR-20a-5p
- mmu-miR-19b-3p
- mmu-miR-135a-5p
- mmu-miR-324-5p
- mmu-miR-137-3p
- mmu-miR-24-3p
- mmu-miR-503-5p
- mmu-miR-9-5p
- mmu-miR-26a-5p
- mmu-miR-148a-3p
- mmu-miR-210-3p
- mmu-let-7b-5p
- mmu-miR-200a-3p
- mmu-miR-140-5p
- mmu-miR-150-5p
- mmu-miR-125b-5p
- mmu-miR-7b-5p
- mmu-miR-136-5p
- mmu-miR-15a-5p
- mmu-miR-497a-5p
- mmu-miR-132-3p
- mmu-miR-470-5p
- mmu-miR-362-5p
- mmu-miR-146a-5p
- mmu-miR-124-3p
- mmu-miR-181a-1-3p
- mmu-miR-219a-5p
- mmu-miR-758-3p
- mmu-miR-425-5p
- mmu-miR-301b-3p
- mmu-miR-340-5p
- mmu-miR-466l-3p
- mmu-miR-145a-5p
- mmu-let-7c-5p
- mmu-miR-122-5p
- mmu-miR-297a-5p
- mmu-miR-133b-3p
- mmu-miR-17-5p
- mmu-miR-466h-5p
- mmu-miR-149-5p
- mmu-miR-16-5p
- mmu-miR-223-3p
- mmu-miR-134-5p
